Disease: Dysgenesis of corpus callosum
Species: Homo sapiens
Database: DisGeNET, all sources
UMLS: C0431369
Class: Congenital Abnormality

Score 0.1 to 0.3 (14):
DYNC1H1, MTOR, NONO, SON, DCHS1, EED, NT5C2, SIN3A, GPSM2, TUBA8, MCOLN1, FAT4, TBCK, EARS2

Score below 0.1, mostly text-mined (11):
- CREBBP (CREB binding lysine acetyltransferase)
- FOXG1 (forkhead box G1)
- L1CAM (L1 cell adhesion molecule)
- PAFAH1B1 (platelet activating factor acetylhydrolase 1b regulatory subunit 1)
- PYCR1 (pyrroline-5-carboxylate reductase 1)
- ALDH18A1 (aldehyde dehydrogenase 18 family member A1)
- SPAST (spastin)
- SNAP29 (synaptosome associated protein 29)
- ZNF462 (zinc finger protein 462)
- ATG9A (autophagy related 9A)
- SPG11 (SPG11 vesicle trafficking associated, spatacsin)
